MAP kinase activity
Rattus norvegicus, Gene Ontology annotations

Catalysis of the reaction: protein + ATP = protein phosphate + ADP. This reaction is the phosphorylation of proteins. Mitogen-activated protein kinase; a family of protein kinases that perform a crucial step in relaying signals from the plasma membrane to the nucleus. They are activated by a wide range of proliferation- or differentiation-inducing signals; activation is strong with agonists such as polypeptide growth factors and tumor-promoting phorbol esters, but weak (in most cell backgrounds) by stress stimuli.

Identifier: GO:0004707
Synonyms: ERK1; mitogen activated kinase activity
Parent terms: is a protein serine/threonine kinase activity
Child terms with annotated genes: JUN kinase activity (4)
Aspect: molecular function
Evidence codes: IDA direct assay; IEA electronic annotation; IMP mutant phenotype; ISO sequence orthology; ISS sequence or structural similarity; TAS traceable author statement

Genes annotated directly (13):
- Map2k5 (mitogen activated protein kinase kinase 5): enables, TAS
- Map2k7 (mitogen activated protein kinase kinase 7): enables, ISO
- Map3k7 (mitogen activated protein kinase kinase kinase 7): enables, IEA; ISO
- Mapk1 (mitogen activated protein kinase 1): enables, IDA PMID:15027896; IMP PMID:16955078; IMP PMID:19524539; IDA (has input UniProtKB:P41969) PMID:7889942; 3 more
- Mapk11 (mitogen-activated protein kinase 11): enables, IDA PMID:16879317; IEA; ISO
- Mapk12 (mitogen-activated protein kinase 12): enables, IDA PMID:16879317; IEA
- Mapk13 (mitogen activated protein kinase 13): enables, IDA PMID:10066767; IDA PMID:16879317; IDA PMID:20826544; IEA; 2 more
- Mapk14 (mitogen activated protein kinase 14): enables, TAS PMID:11687663; IDA PMID:16407200; IDA PMID:16879317; IDA PMID:21607062; 4 more
- Mapk15 (mitogen-activated protein kinase 15): enables, IEA; ISS; ISO
- Mapk3 (mitogen activated protein kinase 3): enables, IDA PMID:15027896; IMP PMID:16955078; IDA (has input UniProtKB:P41969) PMID:7889942; IEA; 1 more
- Mapk6 (mitogen-activated protein kinase 6): enables, IEA; ISS; ISO
- Mapk7 (mitogen-activated protein kinase 7): enables, IDA PMID:11782488; IDA PMID:8663194
- Nlk (nemo like kinase): enables, IEA; ISO

Genes annotated directly: enables, IEA (5):
- ENSRNOG00000067941
- Mapk10 (mitogen activated protein kinase 10)
- Mapk4 (mitogen-activated protein kinase 4)
- Mapk8 (mitogen-activated protein kinase 8)
- Mapk9 (mitogen-activated protein kinase 9)

Further genes annotated to more specific terms (1):
- Maged1 (MAGE family member D1)
